GO term: regulation of calcium import into the mitochondrion
Species: Rattus norvegicus
Database: Gene Ontology annotations
Description: Any process that modulates the frequency, rate or extent of calcium import into the mitochondrion.
Identifier: GO:0110097
Parent terms: is a regulation of calcium ion transmembrane transport
Regulates: regulates calcium import into the mitochondrion
Child terms with annotated genes: negative regulation of calcium import into the mitochondrion (4)
Aspect: biological process
Evidence codes: IEA electronic annotation; ISO sequence orthology; ISS sequence or structural similarity

Genes annotated directly (4):
- Psen2 (presenilin 2): involved in, IEA; ISO
- Afg3l2 (AFG3 like matrix AAA peptidase subunit 2): involved in, IEA; ISO
- Slc25a23 (solute carrier family 25 member 23): acts upstream of or within, ISO
- Spg7 (SPG7 matrix AAA peptidase subunit, paraplegin): involved in, ISS; IEA

Further genes annotated to more specific terms (4):
Vdac1, Akt1, Ucp2, Mcub
